Phenotype: Benign neoplasm of the central nervous system
Species: Homo sapiens
Database: Human Phenotype Ontology gene annotations
Identifier: HP:0100835
Synonyms: Benign neoplasm of the CNS
Parent terms: is a Neoplasm of the central nervous system
Child terms with annotated genes: Meningioma (36); Cerebral hamartoma (23); Hemangioblastoma (18); Multiple central nervous system lipomas (5); Choroid plexus papilloma (2)

Genes with this phenotype in their diseases (26):
- PMS1 (PMS1 homolog 1, mismatch repair system component): Lynch syndrome (ORPHA:144, occasional)
- CHEK2 (checkpoint kinase 2): Familial colorectal cancer Type X (ORPHA:440437, occasional)
- BMPR1A (bone morphogenetic protein receptor type 1A): Familial colorectal cancer Type X (ORPHA:440437, occasional)
- KRAS (KRas proto-oncogene, GTPase): Lynch syndrome (ORPHA:144, occasional)
- ADAMTS3 (ADAM metallopeptidase with thrombospondin type 1 motif 3): Hennekam syndrome (ORPHA:2136, occasional)
- MSH6 (mutS homolog 6): Lynch syndrome (ORPHA:144, occasional)
- CCBE1 (collagen and calcium binding EGF domains 1): Hennekam syndrome (ORPHA:2136, occasional)
- NPAT (nuclear protein, coactivator of histone transcription): Familial colorectal cancer Type X (ORPHA:440437, occasional)
- MSH2 (mutS homolog 2): Lynch syndrome (ORPHA:144, occasional)
- RPS20 (ribosomal protein S20): Familial colorectal cancer Type X (ORPHA:440437, occasional)
- POLE (DNA polymerase epsilon, catalytic subunit): Familial colorectal cancer Type X (ORPHA:440437, occasional)
- BRCA2 (BRCA2 DNA repair associated): Familial colorectal cancer Type X (ORPHA:440437, occasional)
- PMS2 (PMS1 homolog 2, mismatch repair system component): Lynch syndrome (ORPHA:144, occasional)
- EPCAM (epithelial cell adhesion molecule): Lynch syndrome (ORPHA:144, occasional)
- NOTCH3 (notch receptor 3): Infantile myofibromatosis (ORPHA:2591, occasional)
- TGFBR2 (transforming growth factor beta receptor 2): Lynch syndrome (ORPHA:144, occasional)
- SEMA4A (semaphorin 4A): Familial colorectal cancer Type X (ORPHA:440437, occasional)
- ATM (ATM serine/threonine kinase): Familial colorectal cancer Type X (ORPHA:440437, occasional)
- POLD1 (DNA polymerase delta 1, catalytic subunit): Familial colorectal cancer Type X (ORPHA:440437, occasional)
- WDPCP (WD repeat containing planar cell polarity effector): Heart defect-tongue hamartoma-polysyndactyly syndrome (ORPHA:1338, frequent)
- PIK3CA (phosphatidylinositol-4,5-bisphosphate 3-kinase catalytic subunit alpha): Lynch syndrome (ORPHA:144, occasional)
- PDGFRB (platelet derived growth factor receptor beta): Infantile myofibromatosis (ORPHA:2591, occasional)
- OCRL (OCRL inositol polyphosphate-5-phosphatase): Oculocerebrorenal syndrome of Lowe (ORPHA:534, frequent)
- MUTYH (mutY DNA glycosylase): Familial colorectal cancer Type X (ORPHA:440437, occasional)
- MLH1 (mutL homolog 1): Lynch syndrome (ORPHA:144, occasional)
- FAT4 (FAT atypical cadherin 4): Hennekam syndrome (ORPHA:2136, occasional)

Further genes annotated to more specific terms (76):
- AKT1 (AKT serine/threonine kinase 1)
- ALDH3A2 (aldehyde dehydrogenase 3 family member A2)
- ALX1 (ALX homeobox 1)
- ALX3 (ALX homeobox 3)
- ARMC5 (armadillo repeat containing 5)
- BAP1 (BRCA1 associated deubiquitinase 1)
- CCM2 (CCM2 scaffold protein)
- CCND1 (cyclin D1)
- CDKN1B (cyclin dependent kinase inhibitor 1B)
- CDKN2B (cyclin dependent kinase inhibitor 2B)
- COQ6 (coenzyme Q6, monooxygenase)
- CPLANE1 (ciliogenesis and planar polarity effector complex subunit 1)
- CREBBP (CREB binding lysine acetyltransferase)
- DLST (dihydrolipoamide S-succinyltransferase)
- EIF3F (eukaryotic translation initiation factor 3 subunit F)
- EP300 (EP300 lysine acetyltransferase)
- FAM149B1 (family with sequence similarity 149 member B1)
- FGFR1 (fibroblast growth factor receptor 1)
- FH (fumarate hydratase)
- GABRA1 (gamma-aminobutyric acid type A receptor subunit alpha1)
- GCDH (glutaryl-CoA dehydrogenase)
- GLI3 (GLI family zinc finger 3)
- GNAS (GNAS complex locus)
- IFNG (interferon gamma)
- KDM1A (lysine demethylase 1A)
- KIAA0753 (KIAA0753)
- KIF1B (kinesin family member 1B)
- KIF7 (kinesin family member 7)
- KRIT1 (KRIT1 ankyrin repeat containing)
- LMNA (lamin A/C)
- LZTR1 (leucine zipper like post translational regulator 1)
- MAN2C1 (mannosidase alpha class 2C member 1)
- MAX (MYC associated transcriptional regulator X)
- MBD4 (methyl-CpG binding domain 4, DNA glycosylase)
- MDH2 (malate dehydrogenase 2)
- MEN1 (menin 1)
- MN1 (MN1 proto-oncogene, transcriptional regulator)
- NF1 (neurofibromin 1)
- NF2 (NF2, moesin-ezrin-radixin like (MERLIN) tumor suppressor)
- NRAS (NRAS proto-oncogene, GTPase)
- NTHL1 (nth like DNA glycosylase 1)
- OFD1 (OFD1 centriole and centriolar satellite protein)
- PDCD10 (programmed cell death 10)
- PDE6D (phosphodiesterase 6D)
- PDGFB (platelet derived growth factor subunit B)
- PTCH1 (patched 1)
- PTCH2 (patched 2)
- PTEN (phosphatase and tensin homolog)
- RET (ret proto-oncogene)
- SDHA (succinate dehydrogenase complex flavoprotein subunit A)
- SDHAF2 (succinate dehydrogenase complex assembly factor 2)
- SDHB (succinate dehydrogenase complex iron sulfur subunit B)
- SDHC (succinate dehydrogenase complex subunit C)
- SDHD (succinate dehydrogenase complex subunit D)
- SIX6 (SIX homeobox 6)
- SLC25A11 (solute carrier family 25 member 11)
- SMARCB1 (SWI/SNF related BAF chromatin remodeling complex subunit B1)
- SMARCE1 (SWI/SNF related BAF chromatin remodeling complex subunit E1)
- SMO (smoothened, frizzled class receptor)
- SOX2 (SRY-box transcription factor 2)
- SUFU (SUFU negative regulator of hedgehog signaling)
- TCTN3 (tectonic family member 3)
- TERT (telomerase reverse transcriptase)
- TIAM1 (TIAM Rac1 associated GEF 1)
- TMEM127 (transmembrane protein 127)
- TMEM216 (transmembrane protein 216)
- TMEM231 (transmembrane protein 231)
- TOPORS (TOP1 binding arginine/serine rich protein, E3 ubiquitin ligase)
- TP53 (tumor protein p53)
- TRAF7 (TNF receptor associated factor 7)
- TSC1 (TSC complex subunit 1)
- TSC2 (TSC complex subunit 2)
- VHL (von Hippel-Lindau tumor suppressor)
- VPS16 (VPS16 core subunit of CORVET and HOPS complexes)
- WRN (WRN RecQ like helicase)
- ZSWIM6 (zinc finger SWIM-type containing 6)
